Organism: Homo sapiens
Source: Harmonizome dataset GO Biological Process Annotations 2015
Set type: biological process

Genes (142):
- CARD9 (caspase recruitment domain family member 9)
- HSP90B1 (heat shock protein 90 beta family member 1)
- MAPK11 (mitogen-activated protein kinase 11)
- MAPKAPK3 (MAPK activated protein kinase 3)
- CASP8 (caspase 8)
- DUSP6 (dual specificity phosphatase 6)
- LSM14A (LSM14A mRNA processing body assembly factor)
- CD86 (CD86 molecule)
- TRAF3 (TNF receptor associated factor 3)
- TLR2 (toll like receptor 2)
- LY96 (lymphocyte antigen 96)
- FCN1 (ficolin 1)
- FOS (Fos proto-oncogene, AP-1 transcription factor subunit)
- RELA (RELA proto-oncogene, NF-kB subunit)
- RFTN1 (raftlin, lipid raft linker 1)
- UBA52 (ubiquitin A-52 residue ribosomal protein fusion product 1)
- MEF2A (myocyte enhancer factor 2A)
- TIRAP (TIR domain containing adaptor protein)
- MAPK9 (mitogen-activated protein kinase 9)
- TNIP1 (TNFAIP3 interacting protein 1)
- TLR8 (toll like receptor 8)
- MAPK14 (mitogen-activated protein kinase 14)
- CTSK (cathepsin K)
- RIPK2 (receptor interacting serine/threonine kinase 2)
- CHUK (component of inhibitor of nuclear factor kappa B kinase complex)
- MAP2K7 (mitogen-activated protein kinase kinase 7)
- MEF2C (myocyte enhancer factor 2C)
- CTSB (cathepsin B)
- MAP2K6 (mitogen-activated protein kinase kinase 6)
- PGLYRP3 (peptidoglycan recognition protein 3)
- MAP3K7 (mitogen-activated protein kinase kinase kinase 7)
- UBC (ubiquitin C)
- ADAM8 (ADAM metallopeptidase domain 8)
- CTSL (cathepsin L)
- BTK (Bruton tyrosine kinase)
- TANK (TRAF family member associated NFKB activator)
- FADD (Fas associated via death domain)
- PRKCE (protein kinase C epsilon)
- IKBKE (inhibitor of nuclear factor kappa B kinase subunit epsilon)
- CNPY3 (canopy FGF signaling regulator 3)
- TNFAIP3 (TNF alpha induced protein 3)
- TLR4 (toll like receptor 4)
- UBE2D1 (ubiquitin conjugating enzyme E2 D1)
- TLR10 (toll like receptor 10)
- MAPK8 (mitogen-activated protein kinase 8)
- MAP3K1 (mitogen-activated protein kinase kinase kinase 1)
- DMBT1 (deleted in malignant brain tumors 1)
- PGLYRP4 (peptidoglycan recognition protein 4)
- HCK (HCK proto-oncogene, Src family tyrosine kinase)
- NOD1 (nucleotide binding oligomerization domain containing 1)
- IRF3 (interferon regulatory factor 3)
- TLR3 (toll like receptor 3)
- MAVS (mitochondrial antiviral signaling protein)
- CYLD (CYLD lysine 63 deubiquitinase)
- DUSP3 (dual specificity phosphatase 3)
- TICAM1 (TIR domain containing adaptor molecule 1)
- S100A14 (S100 calcium binding protein A14)
- PIK3C3 (phosphatidylinositol 3-kinase catalytic subunit type 3)
- IRAK2 (interleukin 1 receptor associated kinase 2)
- LBP (lipopolysaccharide binding protein)
- OTULIN (OTU deubiquitinase with linear linkage specificity)
- RPS6KA2 (ribosomal protein S6 kinase A2)
- TLR1 (toll like receptor 1)
- TNIP3 (TNFAIP3 interacting protein 3)
- CLEC7A (C-type lectin domain containing 7A)
- HSPD1 (heat shock protein family D (Hsp60) member 1)
- PGLYRP1 (peptidoglycan recognition protein 1)
- IRF7 (interferon regulatory factor 7)
- JUN (Jun proto-oncogene, AP-1 transcription factor subunit)
- PELI1 (pellino E3 ubiquitin protein ligase 1)
- ITGAM (integrin subunit alpha M)
- ITCH (itchy E3 ubiquitin protein ligase)
- IRAK4 (interleukin 1 receptor associated kinase 4)
- FFAR2 (free fatty acid receptor 2)
- CDK1 (cyclin dependent kinase 1)
- LGMN (legumain)
- UNC93B1 (unc-93B1 regulator of TLR signaling)
- PELI2 (pellino E3 ubiquitin protein ligase family member 2)
- RPS6KA1 (ribosomal protein S6 kinase A1)
- TBK1 (TANK binding kinase 1)
- PGLYRP2 (peptidoglycan recognition protein 2)
- NFKBIB (NFKB inhibitor beta)
- TRAF6 (TNF receptor associated factor 6)
- RPS6KA5 (ribosomal protein S6 kinase A5)
- NFKBIA (NFKB inhibitor alpha)
- MARCO (macrophage receptor with collagenous structure)
- TLR5 (toll like receptor 5)
- MAPK10 (mitogen-activated protein kinase 10)
- TRIL (TLR4 interactor with leucine rich repeats)
- BIRC2 (baculoviral IAP repeat containing 2)
- UBE2N (ubiquitin conjugating enzyme E2 N)
- ATF1 (activating transcription factor 1)
- REG3G (regenerating family member 3 gamma)
- MAP2K2 (mitogen-activated protein kinase kinase 2)
- MAPK3 (mitogen-activated protein kinase 3)
- IFIH1 (interferon induced with helicase C domain 1)
- RPS6KA3 (ribosomal protein S6 kinase A3)
- MYD88 (MYD88 innate immune signal transduction adaptor)
- NFKB1 (nuclear factor kappa B subunit 1)
- TNIP2 (TNFAIP3 interacting protein 2)
- ITGB2 (integrin subunit beta 2)
- MAPK1 (mitogen-activated protein kinase 1)
- IKBKB (inhibitor of nuclear factor kappa B kinase subunit beta)
- BCL10 (BCL10 immune signaling adaptor)
- TAB2 (TGF-beta activated kinase 1 (MAP3K7) binding protein 2)
- MAPK7 (mitogen-activated protein kinase 7)
- DUSP4 (dual specificity phosphatase 4)
- PIK3AP1 (phosphoinositide-3-kinase adaptor protein 1)
- UBE2D2 (ubiquitin conjugating enzyme E2 D2)
- RIPK1 (receptor interacting serine/threonine kinase 1)
- CD14 (CD14 molecule)
- PPP2R5D (protein phosphatase 2 regulatory subunit B'delta)
- UBB (ubiquitin B)
- ELK1 (ETS transcription factor ELK1)
- TLR7 (toll like receptor 7)
- CTSS (cathepsin S)
- RIGI (RNA sensor RIG-I)
- CREB1 (cAMP responsive element binding protein 1)
- NFKB2 (nuclear factor kappa B subunit 2)
- IRAK1 (interleukin 1 receptor associated kinase 1)
- SARM1 (sterile alpha and TIR motif containing 1)
- PIK3R4 (phosphoinositide-3-kinase regulatory subunit 4)
- MAP2K3 (mitogen-activated protein kinase kinase 3)
- RPS27A (ribosomal protein S27a)
- MAP2K4 (mitogen-activated protein kinase kinase 4)
- IKBKG (inhibitor of nuclear factor kappa B kinase regulatory subunit gamma)
- TLR6 (toll like receptor 6)
- IRAK3 (interleukin 1 receptor associated kinase 3)
- NOD2 (nucleotide binding oligomerization domain containing 2)
- COLEC12 (collectin subfamily member 12)
- TAB1 (TGF-beta activated kinase 1 (MAP3K7) binding protein 1)
- MAP2K1 (mitogen-activated protein kinase kinase 1)
- UBE2D3 (ubiquitin conjugating enzyme E2 D3)
- TRIM5 (tripartite motif containing 5)
- TLR9 (toll like receptor 9)
- BIRC3 (baculoviral IAP repeat containing 3)
- ATF2 (activating transcription factor 2)
- TAB3 (TGF-beta activated kinase 1 (MAP3K7) binding protein 3)
- MAPKAPK2 (MAPK activated protein kinase 2)
- RIPK3 (receptor interacting serine/threonine kinase 3)
- DUSP7 (dual specificity phosphatase 7)
- CD36 (CD36 molecule (CD36 blood group))

Gene list: innate immune response-activating signal transduction
The cascade of processes by which a signal interacts with a receptor, causing a change in the level or activity of a second messenger or other downstream target, and ultimately leading to activation or perpetuation of an innate immune response. (Gene Ontology, GO_0002758)
Link: http://amigo.geneontology.org/amigo/term/GO:0002758
